Disease: inherited focal segmental glomerulosclerosis
Species: Homo sapiens
Database: GenCC gene-disease validity submissions
Identifier: MONDO:0005363

Genes (2):
- CD2AP (CD2 associated protein): moderate (autosomal dominant, ClinGen) PMID:10514378 PMID:10997929
- ARHGAP24 (Rho GTPase activating protein 24): limited (autosomal dominant, PanelApp Australia) PMID:21911940
